Canavalia bonariensis: curated Gene Ontology annotations
Source: UniProt-GOA
Evidence codes: IDA direct assay

carbohydrate binding (molecular function, GO:0030246)
- P58906 (Lectin CaBo): enables, IDA PMID:10082964
